Set: Mutant genes from Strokes SCD patients
Species: Homo sapiens
Database: Enrichr library Enrichr Users Contributed Lists 2020
Set type: gene lists contributed by users
Resource: https://maayanlab.cloud/Enrichr

Genes (18):
CPS1, INSR, MTRR, CACNA1H, PYGB, COL6A3, CLCN6, SLC4A5, MCCC2, SLC7A8, ATP2B4, ESR2, NOS3, NADSYN1, OGDHL, VNN1, BMP6, SLC4A1
